Curated Gene Ontology annotations of one organism
Evidence codes: ISS sequence or structural similarity

cytochrome-c oxidase activity (molecular function, GO:0004129)
- COX2 (Cytochrome c oxidase subunit 2): enables, ISS

mitochondrial inner membrane (cellular component, GO:0005743)
- COX2: located in, ISS

Organism: Brettanomyces anomalus
